# Osteomyelitis

Organism: Homo sapiens
Source: Enrichr library Rare Diseases AutoRIF Gene Lists
Set type: genes associated with a disease
Resource: https://amp.pharm.mssm.edu/geneshot/

Genes (136):
- STAT1 (signal transducer and activator of transcription 1)
- ARC (activity regulated cytoskeleton associated protein)
- MOK (MOK protein kinase)
- CD14 (CD14 molecule)
- MSC (musculin)
- IL1RN (interleukin 1 receptor antagonist)
- FAU (FAU ubiquitin like and ribosomal protein S30 fusion)
- SRI (sorcin)
- ADO (2-aminoethanethiol dioxygenase)
- PIP (prolactin induced protein)
- CCL3 (C-C motif chemokine ligand 3)
- BAX (BCL2 associated X, apoptosis regulator)
- POLE (DNA polymerase epsilon, catalytic subunit)
- CAPS2 (calcyphosine 2)
- MIP (major intrinsic protein of lens fiber)
- BAD (BCL2 associated agonist of cell death)
- ABR (ABR activator of RhoGEF and GTPase)
- CARD9 (caspase recruitment domain family member 9)
- NODAL (nodal growth differentiation factor)
- GAN (gigaxonin)
- FBLIM1 (filamin binding LIM protein 1)
- SARAF (store-operated calcium entry associated regulatory factor)
- PTH (parathyroid hormone)
- IL1B (interleukin 1 beta)
- ALK (ALK receptor tyrosine kinase)
- IL10 (interleukin 10)
- PTS (6-pyruvoyltetrahydropterin synthase)
- ACE (angiotensin I converting enzyme)
- NTS (neurotensin)
- C5 (complement C5)
- BORA (BORA aurora kinase A activator)
- TNF (tumor necrosis factor)
- LTA (lymphotoxin alpha)
- MARS1 (methionyl-tRNA synthetase 1)
- CTSK (cathepsin K)
- TANK (TRAF family member associated NFKB activator)
- FOS (Fos proto-oncogene, AP-1 transcription factor subunit)
- IFNGR1 (interferon gamma receptor 1)
- IL12RB1 (interleukin 12 receptor subunit beta 1)
- NPS (neuropeptide S)
- TLR2 (toll like receptor 2)
- MTHFR (methylenetetrahydrofolate reductase)
- BCL2 (BCL2 apoptosis regulator)
- CLC (Charcot-Leyden crystal galectin)
- DPT (dermatopontin)
- NCF1 (neutrophil cytosolic factor 1)
- CDA (cytidine deaminase)
- IL6 (interleukin 6)
- ACR (acrosin)
- MEFV (MEFV innate immunity regulator, pyrin)
- CAD (carbamoyl-phosphate synthetase 2, aspartate transcarbamylase, and dihydroorotase)
- CASP8 (caspase 8)
- CD4 (CD4 molecule)
- ITCH (itchy E3 ubiquitin protein ligase)
- NSF (N-ethylmaleimide sensitive factor, vesicle fusing ATPase)
- ATIC (5-aminoimidazole-4-carboxamide ribonucleotide formyltransferase/IMP cyclohydrolase)
- EGFR (epidermal growth factor receptor)
- PAM (peptidylglycine alpha-amidating monooxygenase)
- DAO (D-amino acid oxidase)
- FAS (Fas cell surface death receptor)
- SRM (spermidine synthase)
- BCR (BCR activator of RhoGEF and GTPase)
- VIP (vasoactive intestinal peptide)
- LPIN2 (lipin 2)
- CPM (carboxypeptidase M)
- REN (renin)
- CXCR4 (C-X-C motif chemokine receptor 4)
- MARCO (macrophage receptor with collagenous structure)
- DCN (decorin)
- HBA1 (hemoglobin subunit alpha 1)
- CALCA (calcitonin related polypeptide alpha)
- CASP3 (caspase 3)
- EGF (epidermal growth factor)
- RUNX2 (RUNX family transcription factor 2)
- CLCN7 (Cl-/H+ antiporter 7)
- TNFRSF1A (TNF receptor superfamily member 1A)
- GDA (guanine deaminase)
- CYBB (cytochrome b-245 beta chain)
- ATM (ATM serine/threonine kinase)
- NAPB (NSF attachment protein beta)
- PSTPIP2 (proline-serine-threonine phosphatase interacting protein 2)
- ANG (angiogenin)
- MAL (mal, T cell differentiation protein (MAL blood group))
- COIL (coilin)
- CCL2 (C-C motif chemokine ligand 2)
- BMP7 (bone morphogenetic protein 7)
- DENND2B (DENN domain containing 2B)
- NLRP3 (NLR family pyrin domain containing 3)
- KY (kyphoscoliosis peptidase)
- CIC (capicua transcriptional repressor)
- PYCARD (PYD and CARD domain containing)
- MSN (moesin)
- TNFSF11 (TNF superfamily member 11)
- AGA (aspartylglucosaminidase)
- PTGS2 (prostaglandin-endoperoxide synthase 2)
- SP1 (Sp1 transcription factor)
- BMP2 (bone morphogenetic protein 2)
- TLR4 (toll like receptor 4)
- IL1A (interleukin 1 alpha)
- CFP (complement factor properdin)
- SCD (stearoyl-CoA desaturase)
- PSTPIP1 (proline-serine-threonine phosphatase interacting protein 1)
- KIT (KIT proto-oncogene, receptor tyrosine kinase)
- HBD (hemoglobin subunit delta)
- C3 (complement C3)
- CAPS (calcyphosine)
- NTM (neurotrimin)
- AHR (aryl hydrocarbon receptor)
- IRF8 (interferon regulatory factor 8)
- TLE5 (TLE family member 5, transcriptional modulator)
- C7 (complement C7)
- LEPR (leptin receptor)
- NUMB (NUMB endocytic adaptor protein)
- TG (thyroglobulin)
- CRP (C-reactive protein)
- NTRK1 (neurotrophic receptor tyrosine kinase 1)
- BTK (Bruton tyrosine kinase)
- ADM (adrenomedullin)
- PALM (paralemmin)
- CASP1 (caspase 1)
- NFATC1 (nuclear factor of activated T cells 1)
- TGFB1 (transforming growth factor beta 1)
- C6 (complement C6)
- LARS1 (leucyl-tRNA synthetase 1)
- CD68 (CD68 molecule)
- HP (haptoglobin)
- C2 (complement C2)
- MYD88 (MYD88 innate immune signal transduction adaptor)
- CHIA (chitinase acidic)
- MAK (male germ cell associated kinase)
- RHO (rhodopsin)
- CAST (calpastatin)
- SKI (SKI proto-oncogene)
- TOX (thymocyte selection associated high mobility group box)
- STS (steroid sulfatase)
- POR (cytochrome p450 oxidoreductase)
